microRNA set: STAT5 Activation
Species: Homo sapiens
Database: miEAA, miRPathDB Reactome mature

microRNAs (1):
hsa-miR-6834-5p
